GO term: cellular response to amyloid-beta
Species: Macaca mulatta
Database: Gene Ontology annotations
Description: Any process that results in a change in state or activity of a cell (in terms of movement, secretion, enzyme production, gene expression, etc.) as a result of a amyloid-beta stimulus.
Identifier: GO:1904646
Synonyms: cellular response to beta-amyloid
Parent terms: is a cellular response to nitrogen compound; is a cellular response to oxygen-containing compound; is a response to amyloid-beta
Aspect: biological process
Evidence codes: IEA electronic annotation

Genes annotated directly: involved in, IEA (27):
PSEN1 ITGA4 APP PRNP TLR4 TREM2 AGER VCAM1 SYK TLR6 FYN CD36 GRM5 ICAM1 SNX6 IGF1R GJA1 EPHA4 NGFR CASP4 LGMN CACNB1 CACNA1A CACNA2D1 ADRB2
FPR2 IGF1
